establishment of organelle localization
Rattus norvegicus, Gene Ontology annotations

The directed movement of an organelle to a specific location.

Identifier: GO:0051656
Synonyms: establishment of organelle localisation
Parent terms: is a establishment of localization; is a organelle localization
Child terms with annotated genes: ribosomal subunit export from nucleus (16); nuclear migration (43); mast cell degranulation (23); establishment of spindle localization (55); establishment of vesicle localization (113); establishment of mitochondrion localization (42); establishment of centrosome localization (7); establishment of Golgi localization (8); establishment of ER localization (1); organelle transport along microtubule (95); microtubule plus-end directed mitotic chromosome migration (1); autophagosome-dependent secretion (1)
Aspect: biological process
Evidence codes: IEA electronic annotation; ISO sequence orthology; ISS sequence or structural similarity

Genes annotated directly (5):
- Crocc (ciliary rootlet coiled-coil, rootletin): acts upstream of or within, ISO
- Khdc3 (KH domain containing 3, subcortical maternal complex member): involved in, ISS; ISO
- Nlrp5 (NLR family, pyrin domain containing 5): involved in, ISO
- Pafah1b1 (platelet-activating factor acetylhydrolase 1b, regulatory subunit 1): involved in, IEA
- Pax6 (paired box 6): involved in, IEA

Further genes annotated to more specific terms (286):
1700009N14Rikl, AABR07025089.1, AABR07055527.1, Actb, Actn4, Actr10, Actr1a, Adora3, Agbl4, Agtpbp1, Ap1g1, Ap1s2, Ap3b1, Ap3b2, Ap3d1, Ap3m1, Ap3m2, Ap3s1, Ap3s2, Apold1, Arf1, Arhgap21, Arhgef2, Armc10, Armcx1,
Armcx2, Armcx3, Armcx6, Asip, Bccip, Bicd1, Bicd2, Bicdl2, Bloc1s1, Bloc1s2, Bloc1s3, Bloc1s4, Bloc1s5, Bloc1s6, Borcs5, Btbd8, Btk, Cadps, Cadps2, Capza1, Capzb, Cbl, Ccdc186, Ccdc66, Cd300a,
Cdc42, Cdc42bpa, Cdk5, Cdk5rap2, Cenpa, Cenpe, Cep120, Cep83, Cfl1, Chga, Clasp1, Clasp2, Clmn, Cln3, Clnk, Cltb, Copg1, Cops5, Ctnnb1, Dctn1, Dctn2, Dctn3, Dctn4, Dctn5, Dctn6,
Dlg1, Dnm1, Dnm1l, Dnm2, Dnm3, Dock7, Dpysl2, Dtnbp1, Dync1h1, Dync1i1, Dynll1, Dynlt1, Efcc1, Eif6, Enkd1, ENSRNOG00000062839, Epcip, Ezr, F8a1, Fcer1a, Fez1, Fgf10, Fgfr2, Fhod1, Fmn2,
Fnbp1l, Fyco1, Get4, Gja1, Gnai1, Gnaq, Gpr143, Gpr15lg, Gpsm1, Gpsm2, Grp, Hap1, Hdac3, Hdac6, Hhex, Hif1a, Hook3, Hps1, Hsbp1, Htt, Ikbkg, Inppl1, Itga4, Itgb1, Kat5,
Kif13a, Kif13b, Kif1a, Kif1b, Kif1c, Kif28, Kif5a, Kif5b, Kifbp, Kifc1, Kifc2, Kit, Kpnb1, Limk2, Lin7a, Lin7b, Lin7c, Llgl1, Lmna, Lmnb1, Lmnb2, LOC134484027, Lsg1, Ltv1, Lyn,
Madd, Map1b, Map2k1, Map4, Map6, Mapre1, Mapt, Mark1, Mcph1, Mgarp, Milr1, Misp, Mos, Mreg, Mrgprx2, Mx1, Mx2, Myh10, Myh9, Mylk2, Myo19, Myo1c, Myo5a, Myo7a, Ndc80,
Nde1, Ndel1, Nectin2, Nefh, Nefl, Nherf1, Nlgn1, Nmd3, Nop9, Npm1, Nr4a3, Nsfl1c, Ntn1, Nudc, Numa1, Nup160, Nup88, Nusap1, Ooep, Pcm1, Pdcd10, Pex14, Pkd1, Pkhd1, Pla2g3,
Ppfia2, Prkcz, Psen1, Ptk2, Rab11a, Rab11b, Rab17, Rab1a, Rab27a, Rab3a, Rab44, Rab7a, Ran, Rasgrp1, Rasl2-9, Rhot1, Rhot2, Rims1, Ripor1, Rnf135, Rps15, Sapcd2, Scn11a, Sdad1, Ska1,
Ska2, Ska3, Slc18a2, Slit1, Snap23, Snap25, Snapin, Snca, Spag5, Spast, Spdl1, Spg11, Spire1, Spire2, Spry1, Spry2, Steap3, Stk25, Stxbp1, Stxbp2, Stxbp3, Sun1, Sun2, Sybu, Syne1,
Syne2, Synj1, Syt10, Syt11, Syt4, Syt6, Tacc1, Tacc2, Tacc3, Tanc2, Tesk1, Tle6, Tmem201, Tmem230, Tor1a, Trak1, Trak2, Trim46, Tsg101, Tspan4, Tspan9, Tuba1a, Ubb, Ubxn2b, Uchl1,
Unc13a, Unc13b, Unc13c, Unc13d, Vamp7, Wasf1, Wasl, Xpo1, Ywhaz, Zbed3, Zw10
